# Colon - Transverse Male 40-49

Organism: Homo sapiens
Source: Enrichr library GTEx Tissues V8 2023
Set type: genes expressed above or below average in a tissue or tissue sample
Resource: https://gtexportal.org/home/

Up-regulated or higher (100):
ADAMDEC1, ANKDD1B, ANKS4B, ATOH1, ATP10B, B4GALNT2, BCL2L15, BEST2, BEST4, CA1, CA2, CA7, CALML4, CAPN5, CASP6, CCL15, CDC42EP5, CDH17, CDX1, CDX2, CEACAM5, CEACAM7, CES3, CLCA1, CLDN7,
CLRN3, COXFA4L3, DHRS11, DQX1, EFNA2, EPCAM, EPHB2, EPS8L3, ERN2, ETHE1, FABP1, FCGBP, FOXH1, FXYD3, GAL3ST2, GPA33, GPR35, GUCY2C, HEPACAM2, HHLA2, HOXB5, HOXB9, HSD11B2, HTR3E, IHH,
ISX, JCHAIN, KRT20, KRT8, LEFTY1, LGALS4, LRRC19, LRRC31, MARVELD3, MS4A12, MTMR11, MUC4, NOX1, NXPE1, NXPE2, NXPE4, OMP, OTOP2, PHGR1, PIGR, PLA2G10, PPP1R14D, PRR15, PYY, REP15,
RETNLB, RXFP4, SACK1E, SATB2, SELENBP1, SLC26A2, SLC26A3, SLC44A4, SLC9A2, SMIM22, ST6GALNAC1, TMEM236, TMEM54, TPSG1, TRABD2A, TRPM4, TSPAN1, TSPAN8, UGT1A10, UGT1A8, UGT2A3, UGT2B17, URAD, VIL1, ZG16
